Organism: Homo sapiens
Source: Human Phenotype Ontology gene annotations
Further genes annotated only to more specific terms: 883

Genes with this phenotype in their diseases (124):
- ACD (ACD shelterin complex subunit and telomerase recruitment factor): Hoyeraal-Hreidarsson syndrome (ORPHA:3322, occasional); Dyskeratosis congenita (ORPHA:1775, frequent)
- AKT1 (AKT serine/threonine kinase 1): Proteus syndrome (ORPHA:744, occasional)
- APC2 (APC regulator of Wnt signaling pathway 2): Sotos syndrome (ORPHA:821, very rare)
- AR (androgen receptor): androgen insensitivity syndrome (OMIM:300068)
- ATM (ATM serine/threonine kinase): Ataxia-telangiectasia (ORPHA:100, frequent)
- BCHE (butyrylcholinesterase): Hereditary butyrylcholinesterase deficiency (ORPHA:132, very rare)
- BCR (BCR activator of RhoGEF and GTPase): Distal 22q11.2 microdeletion syndrome (ORPHA:261330, frequent)
- BLM (BLM RecQ like helicase): Bloom syndrome (ORPHA:125, frequent)
- BPTF (bromodomain PHD finger transcription factor): Kaposi sarcoma, susceptibility to (OMIM:148000)
- BRCA1 (BRCA1 DNA repair associated): Primary peritoneal carcinoma (ORPHA:168829, very frequent); Fanconi anemia (ORPHA:84, frequent)
- BRCA2 (BRCA2 DNA repair associated): Nephroblastoma (ORPHA:654, very frequent); Fanconi anemia (ORPHA:84, frequent)
- BRD4 (bromodomain containing 4): NUT midline carcinoma (ORPHA:443167, very frequent)
- BRIP1 (BRCA1 interacting DNA helicase 1): Fanconi anemia (ORPHA:84, frequent)
- BTK (Bruton tyrosine kinase): X-linked agammaglobulinemia (ORPHA:47, occasional)
- BUB1 (BUB1 mitotic checkpoint serine/threonine kinase): Mosaic variegated aneuploidy syndrome (ORPHA:1052, occasional)
- BUB1B (BUB1 mitotic checkpoint serine/threonine kinase B): Mosaic variegated aneuploidy syndrome (ORPHA:1052, occasional)
- BUB3 (BUB3 mitotic checkpoint protein): Mosaic variegated aneuploidy syndrome (ORPHA:1052, occasional)
- CARD14 (caspase recruitment domain family member 14): Pityriasis rubra pilaris (ORPHA:2897, occasional)
- CD19 (CD19 molecule): immunodeficiency, common variable, 2 (OMIM:240500)
- CDKN2A (cyclin dependent kinase inhibitor 2A): Li-Fraumeni syndrome (ORPHA:524, very frequent)
- CEP57 (centrosomal protein 57): Mosaic variegated aneuploidy syndrome (ORPHA:1052, occasional)
- CHEK2 (checkpoint kinase 2): Li-Fraumeni syndrome (ORPHA:524, very frequent)
- COQ6 (coenzyme Q6, monooxygenase): Full schwannomatosis (ORPHA:93921, occasional)
- CR2 (complement C3d receptor 2): immunodeficiency, common variable, 2 (OMIM:240500)
- CREBBP (CREB binding lysine acetyltransferase): Rubinstein-Taybi syndrome due to 16p13.3 microdeletion (ORPHA:353281, occasional); Rubinstein-Taybi syndrome due to CREBBP mutations (OMIM:180849)
- CRKL (CRK like proto-oncogene, adaptor protein): Distal 22q11.2 microdeletion syndrome (ORPHA:261330, frequent)
- CTC1 (CST telomere replication complex component 1): Dyskeratosis congenita (ORPHA:1775, frequent)
- CTR9 (CTR9 component of Paf1/RNA polymerase II complex): Nephroblastoma (ORPHA:654, very frequent)
- CYLD (CYLD lysine 63 deubiquitinase): Brooke-Spiegler syndrome (OMIM:605041)
- CYP2D6 (cytochrome P450 family 2 subfamily D member 6 (gene/pseudogene)): Poor Drug Metabolism, CYP2D6-Related (OMIM:608902)
- DCLRE1C (DNA cross-link repair 1C): T-B-NK+ severe combined immunodeficiency due to DCLRE1C deficiency (ORPHA:275, occasional)
- DDB2 (damage specific DNA binding protein 2): Xeroderma pigmentosum (ORPHA:910, occasional)
- DIS3L2 (DIS3 like 3'-5' exoribonuclease 2): Nephroblastoma (ORPHA:654, very frequent)
- DKC1 (dyskerin pseudouridine synthase 1): Hoyeraal-Hreidarsson syndrome (ORPHA:3322, occasional); Dyskeratosis congenita (ORPHA:1775, frequent)
- EP300 (EP300 lysine acetyltransferase): Rubinstein-Taybi syndrome due to CREBBP mutations (OMIM:180849)
- ERCC2 (ERCC excision repair 2, TFIIH core complex helicase subunit): Xeroderma pigmentosum (ORPHA:910, occasional)
- ERCC3 (ERCC excision repair 3, TFIIH core complex helicase subunit): xeroderma pigmentosum group B (OMIM:610651); Xeroderma pigmentosum (ORPHA:910, occasional)
- ERCC4 (ERCC excision repair 4, endonuclease catalytic subunit): Fanconi anemia (ORPHA:84, frequent); Xeroderma pigmentosum (ORPHA:910, occasional)
- ERCC5 (ERCC excision repair 5, endonuclease): Xeroderma pigmentosum (ORPHA:910, occasional)
- ERCC6 (ERCC excision repair 6, chromatin remodeling factor): UV-sensitive syndrome 1 (OMIM:600630)
- FAAP100 (FA core complex associated protein 100): Fanconi anemia (ORPHA:84, frequent)
- FANCA (FA complementation group A): Fanconi anemia (ORPHA:84, frequent)
- FANCB (FA complementation group B): Fanconi anemia (ORPHA:84, frequent)
- FANCC (FA complementation group C): Fanconi anemia (ORPHA:84, frequent)
- FANCD2 (FA complementation group D2): Fanconi anemia (ORPHA:84, frequent)
- FANCE (FA complementation group E): Fanconi anemia (ORPHA:84, frequent)
- FANCF (FA complementation group F): Fanconi anemia (ORPHA:84, frequent)
- FANCG (FA complementation group G): Fanconi anemia (ORPHA:84, frequent)
- FANCI (FA complementation group I): Fanconi anemia (ORPHA:84, frequent)
- FANCL (FA complementation group L): Fanconi anemia (ORPHA:84, frequent)
- FANCM (FA complementation group M): Fanconi anemia (ORPHA:84, frequent)
- FGFR3 (fibroblast growth factor receptor 3): Uterine Cervical Neoplasms (OMIM:603956)
- FLCN (folliculin): Birt-Hogg-Dubé syndrome (ORPHA:122, occasional)
- GNAS (GNAS complex locus): ACTH-independent macronodular adrenal hyperplasia 1 (OMIM:219080)
- GPC3 (glypican 3): Nephroblastoma (ORPHA:654, very frequent); Simpson-Golabi-Behmel syndrome (ORPHA:373, occasional)
- GPC4 (glypican 4): Simpson-Golabi-Behmel syndrome (ORPHA:373, occasional)
- H19 (H19 imprinted maternally expressed transcript): Nephroblastoma (ORPHA:654, very frequent)
- ICOS (inducible T cell costimulator): immunodeficiency, common variable, 2 (OMIM:240500)
- IDH1 (isocitrate dehydrogenase (NADP(+)) 1): Ollier disease (ORPHA:296, occasional)
- IDH2 (isocitrate dehydrogenase (NADP(+)) 2): Ollier disease (ORPHA:296, occasional)
- IL6 (interleukin 6): Kaposi sarcoma, susceptibility to (OMIM:148000)
- KIF1B (kinesin family member 1B): pheochromocytoma (OMIM:171300)
- KIT (KIT proto-oncogene, receptor tyrosine kinase): piebaldism (OMIM:172800)
- LZTR1 (leucine zipper like post translational regulator 1): Full schwannomatosis (ORPHA:93921, occasional)
- MAD2L2 (mitotic arrest deficient 2 like 2): Fanconi anemia (ORPHA:84, frequent)
- MAPK1 (mitogen-activated protein kinase 1): Distal 22q11.2 microdeletion syndrome (ORPHA:261330, frequent)
- MAX (MYC associated transcriptional regulator X): pheochromocytoma (OMIM:171300)
- MDM2 (MDM2 proto-oncogene): Li-Fraumeni syndrome (ORPHA:524, very frequent)
- MEFV (MEFV innate immunity regulator, pyrin): Sweet syndrome (ORPHA:3243, occasional)
- NAB2 (NGFI-A binding protein 2): Solitary fibrous tumor (ORPHA:2126, occasional)
- NBN (nibrin): Nijmegen breakage syndrome (ORPHA:647, frequent)
- NF2 (NF2, moesin-ezrin-radixin like (MERLIN) tumor suppressor): Full schwannomatosis (ORPHA:93921, occasional)
- NHP2 (NHP2 ribonucleoprotein): Dyskeratosis congenita (ORPHA:1775, frequent)
- NOP10 (NOP10 ribonucleoprotein): Dyskeratosis congenita (ORPHA:1775, frequent)
- NPM1 (nucleophosmin 1): Dyskeratosis congenita (ORPHA:1775, frequent)
- NSD1 (nuclear receptor binding SET domain protein 1): Sotos syndrome (ORPHA:821, very rare)
- NUTM1 (NUT midline carcinoma family member 1): NUT midline carcinoma (ORPHA:443167, very frequent)
- PALB2 (partner and localizer of BRCA2): Fanconi anemia (ORPHA:84, frequent)
- PAN2 (poly(A) specific ribonuclease subunit PAN2): developmental delay with variable cardiac and renal congenital anomalies and dysmorphic facies (OMIM:621384, 1/1)
- PARN (poly(A)-specific ribonuclease): Hoyeraal-Hreidarsson syndrome (ORPHA:3322, occasional); Dyskeratosis congenita (ORPHA:1775, frequent)
- PCNA (proliferating cell nuclear antigen): PCNA-related progressive neurodegenerative photosensitivity syndrome (ORPHA:438134, occasional)
- PIK3CA (phosphatidylinositol-4,5-bisphosphate 3-kinase catalytic subunit alpha): Megalencephaly-capillary malformation-polymicrogyria syndrome (ORPHA:60040, occasional)
- PNP (purine nucleoside phosphorylase): Purine nucleoside phosphorylase deficiency (ORPHA:760, occasional)
- POU6F2 (POU class 6 homeobox 2): Nephroblastoma (ORPHA:654, very frequent)
- PRDM10 (PR/SET domain 10): Birt-Hogg-Dubé syndrome (ORPHA:122, occasional)
- PTCH1 (patched 1): Gorlin syndrome (ORPHA:377, very frequent)
- PTCH2 (patched 2): Gorlin syndrome (ORPHA:377, very frequent)
- PTEN (phosphatase and tensin homolog): Cowden syndrome (ORPHA:201, frequent); Bannayan-Riley-Ruvalcaba syndrome (ORPHA:109, occasional)
- PTH1R (parathyroid hormone 1 receptor): Ollier disease (ORPHA:296, occasional)
- PTPN6 (protein tyrosine phosphatase non-receptor type 6): Sweet syndrome (ORPHA:3243, occasional)
- RAB32 (RAB32, member RAS oncogene family): Parkinson disease 26, autosomal dominant, susceptibility to (OMIM:620923, 1/1)
- RAD51 (RAD51 recombinase): Fanconi anemia (ORPHA:84, frequent)
- RAD51C (RAD51 paralog C): Fanconi anemia (ORPHA:84, frequent)
- REST (RE1 silencing transcription factor): Nephroblastoma (ORPHA:654, very frequent)
- RET (ret proto-oncogene): pheochromocytoma (OMIM:171300)
- RFWD3 (ring finger and WD repeat domain 3): Fanconi anemia (ORPHA:84, frequent)
- RTEL1 (regulator of telomere elongation helicase 1): Hoyeraal-Hreidarsson syndrome (ORPHA:3322, occasional); Dyskeratosis congenita (ORPHA:1775, frequent)
- SDHAF2 (succinate dehydrogenase complex assembly factor 2): pheochromocytoma/paraganglioma syndrome 2 (OMIM:601650)
- SLX4 (SLX4 structure-specific endonuclease subunit): Fanconi anemia (ORPHA:84, frequent)
- SMARCB1 (SWI/SNF related BAF chromatin remodeling complex subunit B1): Full schwannomatosis (ORPHA:93921, occasional)
- STAT6 (signal transducer and activator of transcription 6): Solitary fibrous tumor (ORPHA:2126, occasional)
- STK11 (serine/threonine kinase 11): Peutz-Jeghers syndrome (ORPHA:2869, occasional)
- SUFU (SUFU negative regulator of hedgehog signaling): Gorlin syndrome (ORPHA:377, very frequent)
- TERC (telomerase RNA component): Hoyeraal-Hreidarsson syndrome (ORPHA:3322, occasional); Dyskeratosis congenita (ORPHA:1775, frequent)
- TERT (telomerase reverse transcriptase): Hoyeraal-Hreidarsson syndrome (ORPHA:3322, occasional); Dyskeratosis congenita (ORPHA:1775, frequent)
- TINF2 (TERF1 interacting nuclear factor 2): Hoyeraal-Hreidarsson syndrome (ORPHA:3322, occasional); Dyskeratosis congenita (ORPHA:1775, frequent)
- TMEM127 (transmembrane protein 127): pheochromocytoma (OMIM:171300)
- TNFRSF13B (TNF receptor superfamily member 13B): immunodeficiency, common variable, 2 (OMIM:240500)
- TNFRSF13C (TNF receptor superfamily member 13C): immunodeficiency, common variable, 2 (OMIM:240500)
- TP53 (tumor protein p53): Papilloma of choroid plexus (ORPHA:2807, occasional); Li-Fraumeni syndrome (ORPHA:524, very frequent)
- TRIM28 (tripartite motif containing 28): Nephroblastoma (ORPHA:654, very frequent)
- TRIP13 (thyroid hormone receptor interactor 13): Nephroblastoma (ORPHA:654, very frequent); Mosaic variegated aneuploidy syndrome (ORPHA:1052, occasional)
- TYMS (thymidylate synthetase): Dyskeratosis congenita (ORPHA:1775, frequent)
- UBE2T (ubiquitin conjugating enzyme E2 T): Fanconi anemia (ORPHA:84, frequent)
- USB1 (U6 snRNA biogenesis phosphodiesterase 1): Dyskeratosis congenita (ORPHA:1775, frequent)
- USP9X (ubiquitin specific peptidase 9 X-linked): X-linked female restricted facial dysmorphism-short stature-choanal atresia-intellectual disability (ORPHA:480880, occasional)
- VHL (von Hippel-Lindau tumor suppressor): pheochromocytoma (OMIM:171300)
- WAS (WASP actin nucleation promoting factor): Wiskott-Aldrich syndrome (ORPHA:906, occasional)
- WRAP53 (WD repeat containing antisense to TP53): Dyskeratosis congenita (ORPHA:1775, frequent)
- WRN (WRN RecQ like helicase): Werner syndrome (ORPHA:902, occasional)
- WT1 (WT1 transcription factor): Nephroblastoma (ORPHA:654, very frequent)
- XPA (XPA, DNA damage recognition and repair factor): Xeroderma pigmentosum (ORPHA:910, occasional)
- XPC (XPC complex subunit, DNA damage recognition and repair factor): Xeroderma pigmentosum (ORPHA:910, occasional)
- XRCC2 (X-ray repair cross complementing 2): Fanconi anemia (ORPHA:84, frequent)

Genes in whose patients this phenotype was looked for and not seen (5):
- DNA2 (DNA replication helicase/nuclease 2): Rothmund-Thomson syndrome type 4 (OMIM:620819, 0/7)
- PPP2R5C : Houge-Janssens syndrome 4 (OMIM:621185, 0/21)
- RPL17 : Diamond-Blackfan anemia 22 (OMIM:621262, 0/9)
- RBBP7 : X-linked spermatogenic failure 9 (OMIM:301137, 0/1)
- FRYL : Pan-Chung-Bellen syndrome (OMIM:621049, 0/13)

Phenotype: Neoplasm
An organ or organ-system abnormality that consists of uncontrolled autonomous cell-proliferation which can occur in any part of the body as a benign or malignant neoplasm (tumor).
Identifier: HP:0002664
Synonyms: Neoplasia; Oncological abnormality; Tumor; Tumour
Parent terms: is a Phenotypic abnormality
Child terms with annotated genes: Neoplasm by histology (356); Neoplasm by anatomical site (977)
